Glucose Tolerance Test
Homo sapiens, Enrichr library PhenGenI Association 2021

Set type: genes mapped to variants associated with a trait
Resource: https://www.ncbi.nlm.nih.gov/gap/phegeni

Genes (9):
- VPS13C (vacuolar protein sorting 13 homolog C)
- GCKR (glucokinase regulator)
- TCF7L2 (transcription factor 7 like 2)
- ADCY5 (adenylate cyclase 5)
- GIPR (gastric inhibitory polypeptide receptor)
- HKDC1 (hexokinase domain containing 1)
- LOC101928994 (uncharacterized LOC101928994)
- MTNR1B (melatonin receptor 1B)
- RPS3AP42 (RPS3A pseudogene 42)
